# Embryonic Lethality Prior To Organogenesis MP:0013292

Organism: Mus musculus
Source: Enrichr library MGI Mammalian Phenotype Level 4 2024
Set type: genes associated with a phenotype
Resource: http://www.informatics.jax.org/

Genes (497):
Aasdhppt, Aatf, Abce1, Abcf1, Actr8, Acvr1, Adamts9, Adsl, Adss2, Afdn, Afg2a, Aggf1, Ahcy, Alad, Alas1, Alg11, Alg14, Alg2, Anapc1, Anapc13, Anapc4, Ankfy1, Ap1g1, Ap2s1, Arglu1,
Arih1, Ascc2, Ash2l, Atad5, Atl2, Atp1a1, Atp2b1, Atp5f1b, Atp5f1e, Atp5po, Atp6v0a1, Atp6v0d1, Atp6v1b2, Atp6v1c1, Atp6v1d, Atp6v1f, Atp6v1h, Atrip, Atxn10, Aurka, Aurkaip1, B3galt6, B4gat1, Banp, Bcs1l,
Bdp1, Borcs6, Brd4, Bub1, Bud23, Bysl, C17ORF49, Cad, Ccdc59, Ccnb1, Ccnq, Cct3, Cct5, Cct8, Cdan1, Cdc20, Cdc23, Cdc37, Cdc42, Cdc5l, Cdc7, Cdca5, Cdin1, Cdipt, Cdk12,
Cdk9, Cenpo, Cenpt, Cep57l1, Cfdp1, Chd1, Chd4, Chd8, Cherp, Chmp3, Chmp6, Chordc1, Cinp, Ckap5, Clptm1, Clpx, Cmtr1, Coa5, Coasy, Cog7, Cops8, Coq3, Coq8b, Cox15, Cox16,
Cox19, Cox4i1, CTAGE1, Ctdp1, Ctps1, Ctr9, Cwc22, Daxx, Dbf4, Dbr1, Dcps, Dctn6, Ddb1, Ddost, Ddx1, Ddx41, Ddx46, Ddx54, Ddx6, Dhfr, Dhx16, Dicer1, Dap3, Dmap1, Dnaaf2,
Dnajc2, Dnajc9, Dnm2, Dolk, Dpm3, Dstn, Dusp12, Eif1ad, Eif2b3, Eif2s1, Eif2s2, Eif4g2, Eipr1, Elovl4, Emc6, Emg1, Eomes, Eprs1, Eral1, Ercc3, Exoc1, Exoc2, Exoc4, Exoc8, Exosc2,
Exosc3, Exosc8, Extl3, Fastkd5, Fbxo5, Fbxw20, Fgf4, Fkbpl, Fnta, Fth1, Fxn, Fzd2, Gapdh, Gapvd1, Gars1, Gart, Gcsh, Gemin5, Get1, Get4, Gins3, Gins4, Glrx3, Gmps, Gps1,
Gpx4, Gtf2b, Gtf2e2, H2az1, Hars2, Haus4, Hdgfl1, Hlcs, Hmbs, Hnrnpc, Hspa5, Hspd1, Htt, Iars2, Idh3a, Ier3ip1, Ifng, Ift88, Ik, Ilk, Ino80b, Ints7, Ints8, Isca1, Isy1,
Jtb, Kansl3, Kars1, Kat5, Kat8, Kin, Kmt2d, Kri1, Kti12, Lamtor1, Lamtor5, Lmbrd1, Lsm8, Lss, Luc7l3, Mak16, Mars2, Mbip, Mcl1, Mcm4, Mcrs1, Med10, Med17, Med20, Med28,
Mepce, Mettl14, Mettl16, Mettl3, Atr, Mob4, Mogs, Mphosph10, Mrm3, Mrpl12, Mrpl22, Mrpl3, Mrpl33, Mrpl44, Mrpl47, Mrpl51, Mrps12, Mrps18c, Mrps22, Mrps25, Mrps5, Msto1, Mthfd1, Mtpap, Mtx2,
Mvk, Mybl2, Naa25, Naa50, Nadk, Nae1, Nars2, Ncbp2, Ncoa5, Ndufa6, Ndufa9, Ndufaf7, Ndufs2, Ndufs7, Ndufs8, Ndufv1, Nedd1, Nelfa, Noc4l, Nol9, Nop10, Nsa2, Nsf, Nsrp1, Nudt21,
Nufip1, Nup133, Nup153, Odc1, Orc1, Orc2, Orc6, Osbp, Paf1, Pak1ip1, Pam16, Parg, Pdcd2, Pdcd7, Pdss1, Pdss2, Pes1, Pi4ka, Pigh, Pigk, Pigo, Plk1, Pmm2, Pmpca, Pmpcb,
Pnkp, Pnn, Poglut1, Pola2, Pold2, Pold3, Pole2, Polr1c, Polr1d, Polr1g, Polr2g, Polr2h, Polr3a, Polr3b, Polr3d, Polrmt, Pom121, Pop5, Ppat, Ppie, Ppil1, Ppp2r3c, Preb, Prim1, Prkcsh,
Prpf18, Prpf3, Prpf40a, Prpf4b, Psmc6, Psmd13, Psmd2, Psmg1, Ptcd3, Ptch1, Ptpmt1, Ptpn14, Pyroxd1, Qars1, Rab10, Rab11a, Rac1, Rad54l2, Ranbp2, Rbbp4, Rbm22, Rbm25, Rcc1, Recql4, Rer1,
Rfk, Rgp1, Rhbdl1, Ric8a, Rint1, Riok1, Riok2, Rmp64, Rnf20, Rnf40, Rnmt, Rnpc3, Rpa1, Rpain, Rpe, Rpl12, Rpl7l1, Rps19bp1, Rps20, Rrm2, Rrp1, Sacm1l, Sap18, Sars1, Sbno1,
Scfd1, Sdha, Sdhaf2, Sec63, Selenoi, Sephs2, Sepsecs, Sf3b3, Sfpq, Sfswap, Ska2, Skic2, Rfc1, Slc22a5, Slc25a3, Slc30a2, Slc39a10, Slc39a4, Slc39a7, Rft1, Smarcb1, Smg6, Snap23, Snapc1, Snapc2,
Snrnp200, Sox2, Sox9, Spc25, Sptb, Sptlc2, Sptssa, Srbd1, Srp9, Srprb, Srsf11, Stx18, Stx3, Sugt1, Supt4a, Tada1, Taf12, Taf13, Taf6, Taf8, Tardbp, Tars2, Tasor, Tbcc, Tbx3,
Telo2, Thbd, Thoc1, Thoc7, Timm13, Timm22, Tkt, Tmem237, Tmem41b, Tmx2, Toe1, Tomm20, Tomm22, Tomm40, Tomm70a, Tonsl, Top2a, Top3a, TP53BP2, Tpk1, Tpx2, Trappc1, Trit1, Tsen54, Ttk,
Tubgcp2, Tubgcp4, U2af1, U2af2, Uap1, Ube2i, Ube2m, Ube2n, Ubtf, Ufsp2, Uox, Urb1, Utp4, Vezt, Vps25, Vps33a, Vrk1, Wars2, Washc3, Washc4, Wdhd1, Wdr1, Wdr12, Wdr36, Wdr74,
Wee1, Xpo1, Xpo5, Yars1, Yipf5, Yju2, Ykt6, Ylpm1, Zbtb34, Zc3h11a, Zc3h4, Zc3h8, Zdhhc16, Zfp281, Zfp407, Zfp622, Zfp638, Zmiz2, ZNF236, Znhit1, Znhit2, Zwint
